# TCF7 (transcription factor 7) (part 2 of 2)

Organism: Homo sapiens
Source: UniBind robust binding sites
Method: ChIP-seq peaks with a well-placed motif match, within 1000 bases of a transcription start site; from most of the collection's experiments

Genes with a site, most supported first, continued:
CCL3, LOC105371749, AC243571.2, DDX52, SRCIN1, AC006449.2, LOC100287808, PCGF2, RPL23, SNORA21, LASP1, PNMT, ERBB2, PGAP3, ZPBP2, CSF3, ENSG00000265799, ENSG00000279199, CCR7, SMARCE1, AC073508.3, KRTAP3-1, KRTAP2-3, KRT19, EIF1,
P3H4, FKBP10, DNAJC7, CAVIN1, NAGLU, ENSG00000266929, COASY, VPS25, PSME3, AOC4P, G6PC1, RPL27, BRCA1, NBR2, NBR1, ENSG00000267002, ENSG00000267340, DUSP3, MPP2, ENSG00000267166, AC007993.2, PYY, NAGS, UBTF, AC003102.1,
ENSG00000288877, NMT1, DCAKD, PLCD3, ACBD4, HEXIM1, AC142472.1, HEXIM2-AS2, KANSL1, KANSL1-AS1, EFCAB13, ENSG00000263293, PNPO, ENSG00000234494, ENSG00000263798, AC018521.2, HOXB8, ENSG00000244649, LINC03057, AC091179.1, TTLL6, CALCOCO2, ZNF652-AS1, PHB1, SLC35B1,
AC015795.1, AC005920.4, MBTD1, UTP18, TOM1L1, COIL, AKAP1, AKAP1-DT, ENSG00000286732, TSPOAP1, ENSG00000285897, LOC124904154, ENSG00000290039, PRR11, SKA2, MIR4729, ENSG00000265313, CLTC, AC091271.1, RNU6-450P, LOC100996660, AC025048.7, APPBP2, ENSG00000259349, TLK2,
AC005828.3, AC005828.4, TCAM1P, CEP95, GNA13, RGS9, APOH, HELZ, ENSG00000266473, AC007448.5, KPNA2, ENSG00000228639, LINC01152, SOX9, SOX9-AS1, ENSG00000266501, AC097641.2, MTNAP1, ENSG00000266036, MRPS7, GGA3, GRB2, ENSG00000265342, FBF1, UBALD2,
CYGB, AC015802.5, ENSG00000267084, ST6GALNAC1, MXRA7, JMJD6, METTL23, AC111182.1, AC111182.2, TMC6, TK1, AFMID, ENSG00000279886, PGS1, LOC124900399, LOC100419624, TIMP2, C1QTNF1, LINC01979, AC100791.3, EIF4A3, ENSG00000279259, RNF213, AC120024.1, BAIAP2,
CEP131, AC110285.5, ENSG00000279692, ACTG1, MCRIP1, AC145207.2, ANAPC11, ALYREF, PCYT2, NOTUM, DCXR, DCXR-DT, SLC16A3, ENSG00000279744, AC130371.1, QTGAL, THOC1, ENSG00000263884, CLUL1, YES1, AP000894.4, MYL12A, AP005329.3, MYL12B, MYL12-AS1,
LINC00667, ENSG00000264575, AP001496.2, AP005202.1, PTPRM, LOC124904242, MTCL1, GACAT2, APCDD1, MIR7153, IMPA2, SEH1L, ENSG00000267239, AP005131.4, AC006557.3, RNU6-316P, ESCO1, ENSG00000265758, AC091043.1, RMC1, TTC39C, ENSG00000228835, ENSG00000289867, MAPRE2, AC090229.1,
RMP24, ENSG00000278986, SLC14A1, MIR4527HG, ZBTB7C, ENSG00000279250, SMAD7, SNORA37, TCF4, AC090340.1, ENSG00000231544, AC105105.1, AC064801.1, PHLPP1, AC022726.1, BCL2, KDSR, KDSR-DT, VPS4B, SERPINB2, TMX3, LINC01909, CYB5A, AC090398.2, ZNF516,
ZNF516-DT, AC027575.2, SHC2, BSG, ENSG00000267751, POLRMT, ARID3A, CIRBP-AS1, ENSG00000279488, NDUFS7, RPS15, AC005256.1, REXO1, ADAT3, SCAMP4, PLEKHJ1, MIR6789, SLC39A3, ENSG00000267001, ENSG00000288906, TJP3, SIRT6, ANKRD24, MPND, SH3GL1,
MYDGF, MIR7-3HG, MIR7-3, PTPRS, TINCR, NRTN, FUT6, FUT5, TNFSF14, ENSG00000269680, PEX11G, MCOLN1, AC022146.2, CD320, MIR4999, HNRNPM, ENSG00000279827, ENSG00000283108, ZNF561, ZNF561-AS1, FBXL12, UBL5, SHFL, PDE4A, ILF3,
ILF3-DT, LDLR, ANGPTL8, SWSAP1, AC024575.1, ECSIT, ZNF69, ZNF44, ZNF563, ZNF799, ENSG00000268744, ZNF443, ENSG00000268870, ENSG00000269693, ZNF791, ZNF490, TNPO2, CALR, TRMT1, AC011446.3, DDX39A, DNAJB1, NDUFB7, CYP4F3, ENSG00000290070,
AC008764.7, ENSG00000279748, SIN3B, MYO9B, HAUS8, ANKLE1, BST2, BISPR, PGLS, PGLS-DT, B3GNT3, ENSG00000273654, KXD1, KLHL26, ENSG00000288837, TMEM161A, GATAD2A, ZNF101, ZNF431, ZNF675, AC008798.2, AC008738.6, LSM14A, GRAMD1A, LGI4,
AC002128.2, IGFLR1, U2AF1L4, ENSG00000188223, PSENEN, ENSG00000267120, TEX14BP, PRODH2, ZNF829, ZNF568, SIPA1L3, WDR87, PAK4, MIR4530, PLEKHG2, SUPT5H, EID2, MAP3K10, CCNP, PLD3, C19orf47, LTBP4, SNRPA, ACTMAP, AXL,
PCAT19, ZNF574, ENSG00000289115, DEDD2, ZNF526, ENSG00000213904, ZNF428, IGSF23, TOMM40, APOC1, RNU6-611P, PPP1R37, ENSG00000267348, OPA3, ENSG00000279407, IGFL2, MIR3190, MIR3191, CCDC9, AC008532.1, BICRA, AC010519.1, BICRA-AS2, SULT2A1, CARD8,
ODAD1, AC026803.2, FTL, KASH5, LOC101928295, FLT3LG, ENSG00000273189, RPS11, TSKS, NAPSA, KLK6, ETFB, AC008750.5, LIM2, RPL9P33, FPR1, PPP2R1A, ENSG00000288953, ZNF611, ZNF600, ENSG00000270347, ENSG00000238150, MYADM, LENG1, ENSG00000235181,
GP6, PPP6R1, UBE2S, ZNF628, ENSG00000269859, ZNF579, U2AF2, ZNF787, ENSG00000266907, ZNF548, ENSG00000269533, ZNF749, ZNF587, ZSCAN22, LOC105372480, A1BG, ZNF837, SLC27A5, SH3YL1, TMEM18, TMEM18-DT, RNASEH1, RNASEH1-DT, ENSG00000286905, RPS7,
LOC124907726, ALLC, U91324.1, AC093904.1, TAF1B, CYS1, ODC1, ENSG00000257135, FLJ33534, CIMIP5, ENSG00000230952, GREB1, LOC100506405, AC012456.2, GACAT3, SMC6, TTC32, ENSG00000271991, MATN3, HS1BP3-IT1, HS1BP3, APOB, SF3B6, FAM228B, TP53I3,
DNAJC27, ENSG00000224220, SELENOI, ADGRF3, AGBL5, AGBL5-AS1, FOSL2, MEMO1, DPY30, ENSG00000288937, SPAST, SLC30A6, SLC30A6-DT, BIRC6, TTC27, LTBP1, EIF2AK2, RMDN2, CYP1B1, CYP1B1-AS1, LINC02613, SOS1, MAP4K3, MAP4K3-DT, PKDCC,
ABCG5, ABCG8, RN7SL455P, EPAS1, LINC01820, CRIPT, PIGF, ENSG00000234690, FOXN2, LOC105369165, ACYP2, ENSG00000289065, ENSG00000237887, AC092839.2, SPTBN1, RTN4, RN7SL632P, PUS10, PEX13, USP34, USP34-DT, XPO1, EHBP1, OTX1, EHBP1-AS1,
ENSG00000289943, PELI1, LINC02579, SERTAD2, CEP68, PPP3R1, APLF, FBXO48, AAK1, ANXA4, GMCL1, TIA1, SNRPG, ANKRD53, SMYD5, DUSP11, DGUOK-AS1, BOLA3, BOLA3-DT, DCTN1, RTKN, AUP1, HTRA2, DOK1, M1AP,
EVA1A, AC110614.1, CAPG, AC062037.3, MAT2A, PARTICL, VAMP5, USP39, ATOH8, RNF103, KRCC1, FABP1, ENSG00000288734, RPIA, EIF2AK3, ENSG00000287362, MRPS5, FAHD2A, STARD7, ENSG00000204685, TMEM127, SNRNP200, NEURL3, KANSL3, RNU7-96P,
AC092675.1, MGAT4A, RPL31, AC016738.1, RFX8, IL1R1, ENSG00000205716, IL18R1, IL18RAP, FHL2, RPL27AP4, ENSG00000271284, GCC2-AS1, CCDC138, SEPTIN10, ACOXL-AS1, MIR4435-2HG, DBF4P2, RN7SL297P, FBLN7, ENSG00000237753, PSD4, LINC01191, AC110769.1, ENSG00000224967,
DBI, C2orf76, LINC01823, ENSG00000288524, BIN1, AC010976.1, LIMS2, GPR17, WDR33, SMPD4, MZT2B, PLEKHB2, HNMT, KYNU, ZEB2, ENSG00000273537, ENSG00000277444, ENSG00000232606, ENSG00000287115, ENSG00000229143, UPP2, ACVR1, UPP2-IT1, CD302, AC009961.4,
LINC02478, ENSG00000224467, PSMD14-DT, IFIH1, GCA, FIGN, STK39, PPIG, METTL5, RNU6-1006P, DYNC1I2, METAP1D, LOC105373742, ITGA6, AC078883.2, CDCA7, AC010894.3, ENSG00000279884, ENSG00000218175, MTX2, HNRNPA3, AC079305.3, MIR4444-1, PRKRA, PJVK,
FKBP7, AC068196.1, ITPRID2, ENSG00000260742, NUP35, ITGAV, MIR1245A, MIR1245B, SLC40A1, OSGEPL1, OSGEPL1-AS1, AKAP19, MYO1B, MYO1B-AS1, CAVIN2, ENSG00000233766, ENSG00000213946, STK17B, PGAP1, ANKRD44, HSPE1, HSPD1, HSPE1-MOB4, FTCDNL1, C2orf69,
LOC101927687, TYW5, MAIP1, SPATS2L, AOX1, ENSG00000291279, CLK1, ORC2, ENSG00000183308, CASP8, SCYL2P1, TMEM237, AC007279.2, ENSG00000289490, CYP20A1, ENSG00000289294, AC016903.1, LOC105373845, INO80D, ENSG00000227946, NDUFS1, EEF1B2, AC083900.1, RPL9P14, IDH1,
KANSL1L, AC006994.2, ENSG00000288732, SPAG16, ENSG00000196096, FN1, ENSG00000230695, LINC00607, ENSG00000233143, TNS1, ARPC2, CTDSP1, AC021016.3, USP37, CNOT9, CYP27A1, SGPP2, ACSL3, SCG2, WDFY1, ENSG00000286239, IRS1, AC010735.2, RHBDD1, ENSG00000290086,
SCYGR3, RNA5SP121, CCL20, TRIP12, FBXO36, SP140, SP110, CAB39, NMUR1, UGT1A3, HJURP, AGAP1-IT1, ACKR3, COPS8, COPS8-DT, RAB17, RAB17-DT, SCLY, GPR35, AGXT, MAB21L4, PPP1R7, PASK, ATG4B, THAP4,
NRSN2, NRSN2-AS1, TRIB3, SCRT2, ENSG00000270299, ENSG00000234282, LOC100289473, PDYN-AS1, STK35, DDRGK1, LOC124904983, ATRN, TMEM230, GPCPD1, CRLS1, FERMT1, TMX4, ENSG00000229766, RPL23AP6, SNAP25-AS1, JAG1, AL136460.1, ESF1, NDUFAF5, BFSP1,
RRBP1, SNX5, MGME1, KAT14, RBBP9, RIN2, AL121761.1, NAA20, XRN2, AL117332.1, LOC284788, FOXA2, ENSG00000279447, CST5, ACSS1, NANP, ZNF337-AS1, ENSG00000175170, ID1, ENSG00000289875, ENSG00000286311, AL133343.1, RPL12P3, ASIP, CDC42P1,
PIGU, TP53INP2, AL356652.1, ENSG00000235214, EIF6, SPAG4, NDRG3, DSN1, RBL1, AL136172.1, BLCAP, AL109614.1, TTI1, RPRD1B, SNHG11, MAFB, PLCG1, PLCG1-AS1, SRSF6, ENSG00000288000, ENSG00000215467, ENSG00000168746, CTSA, NEURL2, PLTP,
AL162458.1, LOC100131496, AL031666.3, RNU6-563P, NCOA3, ENSG00000215448, AL357558.3, ENSG00000287335, AL121888.2, CSE1L, CSE1L-DT, ZNFX1, ZFAS1, SNORD12C, ENSG00000274760, ENSG00000277830, UBE2V1, NFATC2, ENSG00000197670, ZNF217, ENSG00000287886, MIR4756, MIMS2, CASS4, AL389889.2,
SLCO4A1-AS1, DIDO1, GID8, PPDPF, RTEL1, UCKL1, ZNF512B, C20orf204, SOX18, MYT1, AJ009632.2, LINC01549, CXADR, LINC00515, GABPA, ENSG00000156273, GRIK1-AS3, KRTAP21-3, PAXBP1, EPCIP-AS1, TMEM50B, ENSG00000237945, DOP1B, MORC3, AP000692.2,
DSCR9, VPS26C, AP001412.1, ENSG00000205622, ENSG00000289445, PSMG1, GET1, FAM3B, MX2, LINC00112, LINC00479, TFF3, UBASH3A, NDUFV3, TMEM97P1, ENSG00000289546, TRAPPC10, ENSG00000289857, ENSG00000288842, COL18A1, COL18A1-AS2, BCL2L13, AC016026.2, PEX26, AC016027.1,
ENSG00000288683, ENSG00000260924, ENSG00000289481, ENSG00000289960, TXNRD2, COMT, DGCR6L, AC007663.3, SERPIND1, THAP7, THAP7-AS1, MIR649, UBE2L3, YDJC, ENSG00000289564, MAPK1, PPM1F, ENSG00000224086, ENSG00000275361, ZNF280B, ZNF280A, IGLJ7, IGLC7, RSPH14, BCR,
BCRP8, LOC124900476, SNRPD3, GUCD1, GGT1, GRK3, GRK3-AS1, LINC01638, TTC28-AS1, CHEK2, XBP1, Z93930.3, C22orf31, AP1B1, ENSG00000290778, LOC102723305, AC005529.1, NIPSNAP1, LIF, LIF-AS2, RNF215, SEC14L4, DUSP18, SMTN, ENSG00000236054,
APOL1, AL022313.2, TXN2, FOXRED2, MPST, TST, ENSG00000287236, TMPRSS6, MFNG, CARD10, GCAT, CSNK1E, TOMM22, ENSG00000228274, JOSD1, SUN2, LOC107985563, PDGFB, SYNGR1, MRTFA, MIR4766, RBX1, TOB2, ENSG00000289841, ACO2,
SREBF2, TCF20, RRP7A, POLDIP3, Z93241.1, RNU12, PACSIN2, MCAT, ENSG00000224856, PARVB, ENSG00000228807, NUP50, NUP50-DT, FBLN1, LOC124905134, ENSG00000197182, CERK, TBC1D22A, BX539320.1, MIR6821, MOV10L1, TRNT1, EGOT, LOC124906209, BHLHE40-AS1,
SSUH2, ENSG00000291007, AC037193.1, SETD5, OGG1, CRELD1, EMC3, ENSG00000291224, ENSG00000272410, GHRL, SEC13, HRH1, ENSG00000238138, SLC6A6, RBSN, ENSG00000289750, ENSG00000226441, TBC1D5, LOC105376975, SATB1, KAT2B, NR1D2, ENSG00000272554, NGLY1, ENSG00000287774,
TGFBR2, KLHL25P1, CNOT10, RN7SL296P, CRTAP, CLASP2, PDCD6IP, PDCD6IP-DT, RNU6-1301P, VILL, MYD88, LOC105377035, CTNNB1, CCDC13-AS1, ZNF852, KIAA1143, KIF15, ENSG00000288703, CCRL2, CCR5AS, CRIPTO, LRRC2, ELP6, DHX30, RPS27P30,
MAP4, CDC25A, PLXNB1, NCKIPSD, GPX1, RBM6, RBM5, GNAI2, HYAL2, RPL29, TWF2-DT, TWF2, SPCS1, NEK4, CCDC66, TASOR, SPATA12, IL17RD, DENND6A, DENND6A-DT, SLMAP, RPP14, HTD2, PTPRG, ATXN7,
SCAANT1, AC012557.1, LRIG1, KBTBD8, AC020655.1, AC114401.1, UBA3, ARL6IP5, FOXP1, LINC00877, ROBO1, CADM2, GPR15, ST3GAL6, ENSG00000239445, ENSG00000184220, TMEM45A, RPL24, ENSG00000244119, NFKBIZ, CIP2A, DZIP3, NECTIN3, ENSG00000242242, GCSAM,
TBILA, NAA50, AC093010.2, MIR568, AC093010.3, LOC124909412, B4GALT4, ARHGAP31-AS1, TIMMDC1, ENSG00000272662, CD86, FAM162A, MIX23, WDR5B, ENSG00000242531, WDR5B-DT, HSPBAP1, SLC49A4, MYLK, LOC124906346, MIR6083, UMPS, ENSG00000288713, ITGB5, LOC105374088,
CHST13, PLXNA1, EEFSEC, RUVBL1, ISY1, ISY1-RAB43, ENSG00000288996, CNBP, LOC105374101, HMCES, AC137695.3, TMCC1, ENSG00000214301, ENSG00000201827, CDV3, TF, AMOTL2, ENSG00000214283, SOX14, MRAS, PXYLP1, ATP1B3, TFDP2, PLSCR5, CP,
AC093001.2, TM4SF1, TM4SF1-AS1, WWTR1, WWTR1-AS1, AADACP1, SLC33A1, ENSG00000284952, LOC105374174, CCNL1, AC092944.1, RSRC1, ENSG00000260572, PDCD10, GOLIM4, AC069243.1, RPL21P43, ACTRT3, AC078802.1, GPR160, SKIL, RPL22L1, EIF5A2, AC061708.1, PLD1,
TMEM212, FNDC3B, ECT2, AC008180.2, LINC02015, LOC124900560, DNAJC19, SOX2-OT, SNHG33, EIF2B5, ENSG00000272721, POLR2H, MAP3K13, TRA2B, NMRAL2P, AHSG, ENSG00000197099, EIF4A2, AC112907.3, ST6GAL1, AC092941.1, AC092941.2, TP63, UTS2B, CCDC50,
LOC102724877, ENSG00000232874, HES1, ENSG00000289385, CPN2, ENSG00000232873, TMEM44, ENSG00000229334, FAM151AP1, RNU6-25P, TNK2, TM4SF19, ENSG00000273331, NAA50P2, ENSG00000232065, SENP5, ENSG00000289446, NCBP2-AS1, ENSG00000286870, FYTTD1, LRCH3, ENSG00000226435, ENSG00000291192, PIGG, ZNF721,
SPON2, ADD1, ENSG00000249673, NOP14, GRK4, MRFAP1, MRFAP1L2, LINC02482, S100P, ENSG00000279859, TBC1D14, LOC100422637, CLNK, CPEB2-DT, QDPR, PPARGC1A, RBPJ, LOC124900179, ARAP2-AS1, RELL1, TBC1D1, TLR6, KLHL5, WDR19, ENSG00000249207,
UBE2K, RHOH, GUF1, TEC, LRRC66, LNX1, TMEM165, SRD5A3-AS1, EXOC1-AS1, REST, POLR2B, LOC105377261, LOC100422188, UGT2B10, ENSG00000248547, UGT2A3, ENSG00000251685, UGT2B7, UGT2B11, ENSG00000215110, ENSG00000249956, UGT2B4, ENAM, ENAM-AS1, RUFY3,
DCK, CXCL2, ENSG00000289241, SOWAHB, CCNG2, MRPL1, AC112253.1, ENSG00000248408, RASGEF1B, HELQ, MRPS18C, ABRAXAS1, ARHGAP24, HSD17B11, HERC6, TIGD2, AC105445.1, RAP1GDS1, ENSG00000289532, ADH4, ADH6, PPP3CA, PPP3CA-DT, SLC39A8, ENSG00000248161,
NFKB1, TET2, GSTCD, INTS12, LEF1, ETNPPL, CASP6, CFI, ENSG00000285330, GAR1, GAR1-DT, ELOVL6, FAM241A, ENSG00000243280, AP1AR, ENSG00000260526, ANK2, USP53, ENSG00000178636, GTF2IP12, ENSG00000291203, AC053545.1, SPRY1, ENSG00000251526, AC078850.2,
AC093916.1, ENSG00000290022, SMAD1-AS2, SLC10A7, ENSG00000288998, LRBA-AS1, ENSG00000287642, TMEM131L, FGA, FGG, GASK1B, FNIP2, PSME2P3, TMEM192, KLHL2, CLCN3, LINC02275, ENSG00000198948, LINC02174, RNU2-34P, WWC2-AS1, ACSL1, AC084871.1, LRP2BP, ANKRD37,
SORBS2, ENSG00000249539, FRG1, FRG1-DT, ENSG00000248925, PDCD6, PDCD6-AHRR, CFAP90, LINC02226, MIR4458HG, AC091965.1, LOC100419318, ENSG00000286970, MYO10, AC010445.1, ENSG00000250984, ENSG00000272086, RNU6-1079P, AMACR, ENSG00000289791, PRLR, NUP155, ENSG00000248461, EGFLAM, RICTOR,
ENSG00000289196, AC114977.2, RPL37, SELENOP, ANXA2R, ANXA2R-AS1, ENSG00000249888, TUBAP14, AC025175.1, ARL15, ENSG00000288957, SLC38A9, IL6ST, IL6ST-DT, ANKRD55, SETD9, AC008937.1, PDE4D-AS1, PART1, ENSG00000273701, ENSG00000275634, TILRLS, ENSG00000248884, ENSG00000288883, NSA2,
GFM2, ENSG00000242198, F2R, ENSG00000225407, AP3B1, ARSB, LOC124901013, MTX3, AC008434.1, AC026726.1, VCAN, COX7C, AC091826.2, LUCAT1, Metazoa_SRP, CCT7P2, GLRX, ENSG00000250362, FABP5P5, AC008592.2, AC009126.1, RGMB, RGMB-AS1, CHD1, LOC100289230,
RPS9P3, EFNA5, FBXL17, ENSG00000286503, STARD4-AS1, SRP19, YTHDC2, TRIM36, LOC124901048, ATG12, AP3S1, SEMA6A, SEMA6A-AS1, ENSG00000250678, DMXL1, ENSG00000249494, TNFAIP8, HSD17B4, SRFBP1, LOX, SNX24, CEP120, CSNK1G3, ENSG00000288766, LMNB1,
MARCHF3, RAPGEF6, FNIP1, ENSG00000273217, ENSG00000279584, ACSL6, ACSL6-AS1, LINC02863, RAD50, ENSG00000230612, RNA5SP192, LEAP2, ATP6V0E1P1, ENSG00000288758, VDAC1, AC008608.2, SKP1, XTBD1, LINC01843, DDX46, TGFBI, HNRNPA0, ENSG00000120709, CDC25C, KDM3B,
MATR3, DNAJC18, UBE2D2, PSD2-AS1, PURA, TMCO6, ZMAT2, VTRNA1-3, SPRY4, LINC01844, NR3C1, ENSG00000213488, SH3RF2, GRXCR2, RPL35AP17, ENSG00000239602, FBXO38, ENSG00000247199, SH3TC2, MIR584, SH3TC2-DT, HMGXB3, TIGD6, CD74, TNIP1,
ENSG00000289970, SLC36A1, MFAP3, FAM114A2, GALNT10, RPL21P57, MIR378H, HAVCR2, MED7, PWWP2A, ENSG00000253978, RARS1, PANK3, LOC105377730, RPL26L1, RPL26L1-AS1, BNIP1, ENSG00000253172, LINC01485, LINC01411, FGFR4, PDLIM7, HNRNPH1, CNOT6, TRIM52,
ENSG00000248275, ENSG00000289842, SERPINB1, ENSG00000230438, SERPINB9, SERPINB6, NQO2, NQO2-AS1, PSMG4, ENSG00000270504, AL138831.2, ENSG00000288904, ECI2, ECI2-DT, AL136309.4, FARS2, LYRM4, ENSG00000279368, AL158817.1, RREB1, DSP-AS1, LOC105374910, NEDD9, LOC101928253, LOC100130357,
AL008729.2, GFOD1, NOL7, ENSG00000261071, JARID2, ENSG00000271888, FAM8A1, ENSG00000286885, KIF13A, E2F3, AL031767.1, DCDC2, SCGN, ENSG00000290217, SLC17A2, LINC02980, H4C2, ENSG00000234816, H2BC3, H3C3, H1-2, H2AC6, H2BC4, ENSG00000291336, H2BC6,
ENSG00000283064, H4C4, H2BC8, H2AC8, H3C6, H1-3, H3C7, H4C8, ENSG00000289447, ZNF322, VN1R13P, H2AC11, ZNF184, AL021918.5, H2BC15, H2AC15, H1-5, H4C13, H3C11, H3C12, ENSG00000217539, ZNF165, AL121944.1, ZKSCAN8, ENSG00000176933,
ZKSCAN4, ZSCAN31, ENSG00000289467, ENSG00000290051, ZSCAN23, ENSG00000229281, POLR1H, POLR1HASP, ENSG00000278773, PPP1R11, TRIM15, TRIM39, HCG18, ENSG00000270604, ENSG00000288805, PRR3, GNL1, ATAT1, PPP1R18, RPL7P4, GTF2H4, ENSG00000288473, MUC22, ENSG00000204528, HCG27,
AL662844.4, ENSG00000228432, HLA-B, AL671883.3, MICB, MICB-DT, DDX39B, DDX39B-AS1, SNORD84, APOM, BAG6, C6orf47, ABHD16A, MSH5, MSH5-SAPCD1, LSM2, HSPA1B, ENSG00000289829, NEU1, ZBTB12, CFB, PPT2, PPT2-EGFL8, LOC100507547, ENSG00000285085,
ENSG00000225914, BRD2, RNY4P10, TAPBP, KIFC1, CUTA, BAK1, HMGA1, ENSG00000288879, RPS10, RPS10-NUDT3, BLTP3A, FKBP5, SRPK1, PIM1, ENSG00000204110, ZFAND3, ZFAND3-DT, GLO1, TFEB, PGC, ENSG00000124593, FRS3, PRICKLE4, USP49,
RPL7L1, CUL7, MRPL2, KLC4, PTK7, XPO5, POLH, MAD2L1BP, VEGFA, LINC01512, LINC03040, SCIRT, AL109615.4, SLC29A1, SLC35B2, AARS2, SUPT3H, MEP1A, CD2AP, ENSG00000270761, RN7SKP116, RHAG, LOC100505985, IL17F, ENSG00000218363,
FBXO9, LOC128031835, LINC01564, LRRC1-DT, BEND6, ZNF451, BAG2, ENSG00000226803, ENSG00000218617, PHF3, SCAT8, ENSG00000227706, AL713998.4, FAM135A, MTO1, ENSG00000229862, RNU1-34P, ENSG00000279659, TPBG, ENSG00000286875, DOP1A, PRSS35, CYB5R4, LINC02535, NT5E,
SYNCRIP, ENSG00000271793, SNHG5, CNR1, RNGTT, ENSG00000280277, ENSG00000289931, BACH2, ENSG00000260271, NDUFAF4, USP45, RPS3P5, LOC105377918, PRDM1, CRYBG1, AL356859.1, ENSG00000289020, LINC02532, MTRES1, RNU6-437P, RPL23AP50, SNX3, ENSG00000286562, ENSG00000287044, RNY3P11,
MICAL1, LOC105377940, LINC02880, FRK, ENSG00000219784, PKIB, NCOA7, ECHDC1, ARHGAP18, EPB41L2, VNN3P, ENSG00000290029, MIR3662, MAP3K5, IFNGR1, ENSG00000230533, PERP, CITED2, HIVEP2, AIG1, PHACTR2, ENSG00000257065, PLAGL1, UTRN, ENSG00000288551,
SHPRH, ADGB, AL138916.2, SASH1, ENSG00000236591, LOC124901426, PPIL4, AKAP12, RNU6-813P, ESR1, ENSG00000288520, ARID1B, ZDHHC14, SNX9-AS1, LOC124901447, SYTL3, EZR, EZR-AS1, AL627422.2, IGF2R, SLC22A3, LOC112267969, LOC102724087, LOC124901457, HNRNPA1P49,
ENSG00000280057, RNASET2, CCR6, AL121935.2, AL353747.2, LINC01558, ENSG00000235994, AL611929.1, PHF10, AL354892.1, AL354892.2, ERMARD, DYNLT2, LINC00242, AL049612.1, FAM120B, AC093627.3, LOC105375118, GET4, GPR146, GPER1, BRAT1, RN7SKP130, ENSG00000283991, AC072054.1,
ENSG00000188365, AC093620.1, AC092171.4, LINC02983, FSCN1, DAGLB, KDELR2, ZDHHC4, ENSG00000244167, COXFA4, AC007029.1, TMEM106B, ARL4A, LOC105375170, AHR, LOC101927609, ENSG00000283321, POLR1F, GIRGL, LOC101927769, ENSG00000290069, RAPGEF5, STEAP1B-AS1, TOMM7, ENSG00000286703,
SNHG26, NUP42, TRA2A, PALS2, LOC100506236, SKAP2, HOTAIRM1, ENSG00000274396, ENSG00000274864, ENSG00000276771, ENSG00000277694, HOXA4, HOXA11, HOXA11-AS, ENSG00000286478, CREB5, ENSG00000235669, ENSG00000227014, AC005154.4, GARS1, ENSG00000196295, AC004691.1, LSM5, RP9P, NT5C3A,
SEPTIN7, SEPTIN7-DT, ANLN, MATCAP2, ELMO1, TRGV7, LINC00957, ENSG00000285596, ENSG00000290758, NUDCD3, NPC1L1, ENSG00000290107, IGFBP1, FIGNL1, ENSG00000288798, EGFR-AS1, LANCL2, CHCHD2, CRCP, LINC00174, LINC03011, ENSG00000289177, GTF2IRD1P1, TMEM248, POM121,
AC211476.2, TRIM50, FZD9, BAZ1B, TBL2, CLDN4, RHBDD2, POR, MIR4651, ZP3, ENSG00000237620, RSBN1L, APTR, MAGI2-AS3, CD36, SEMA3A, STEAP2-AS1, CYP51A1, CYP51A1-AS1, CHCHD4P1, AC000065.2, AC003092.1, COL1A2, PPP1R9A, PON2,
RNU6-532P, BHLHA15, TECPR1, ARPC1A, ENSG00000284292, LOC105375421, ATP5MF, ATP5MF-PTCD1, LOC105375423, ZNF3, TRAPPC14, ACTL6B, GNB2, SLC12A9, SLC12A9-AS1, MOGAT3, CUX1, RNU6-1136P, FBXL13, ARMC10, ENSG00000236848, ENSG00000289956, PSMC2, ENSG00000235354, AC004917.1,
CCDC71L, LINC02577, CBLL1, CBLL1-AS1, IFRD1, ENSG00000180019, LOC128031837, ENSG00000288640, FOXP2, TES, ENSG00000279086, MET, ENSG00000235945, ENSG00000004866, ENSG00000275359, ENSG00000277583, LSM8, ING3, FAM3C, AASS, ENSG00000234418, SPAM1, ZNF800, RBM28, RNU7-27P,
HILPDA, HILPDA-AS1, ENSG00000273184, SMO, CEP41, AC083870.1, CYREN, AC083862.3, NUP205, RNU6-1154P, AKR1D1, IFT56, FMC1, FMC1-LUC7L2, MRPS33, AGK, AGK-DT, TRBV30, ENSG00000289938, CASP2, ENSG00000231840, ZYX, FAM131B-AS2, OR2F1, EZH2,
ZNF398, ZNF777, ZNF767P, KRABD3, REPIN1, ZNF775-AS1, AGAP3, RHEB, LINC01003, LMBR1, ENSG00000243479, LINC01022, MIR5707, AC100810.3, MIR596, LOC105377779, AC018398.1, PRAG1, ENSG00000289622, OR7E161P, DLC1, ENSG00000253257, FGF20, PDGFRL, MTUS1,
FGL1, PCM1, ASAH1, ENSG00000245281, PSD3, MIR320A, PDLIM2, ENSG00000248235, LOC105379321, CHILL1, LOC254896, ENSG00000284956, TNFRSF10D, ENSG00000289461, EPHX2, FZD3, EXTL3, INTS9, HMBOX1, KIF13B, MIR3148, DCTN6, DCTN6-DT, RBPMS, RBPMS-AS1,
RNF122, LINC01605, AC124067.4, AC137579.2, ASH2L, AC084024.4, NSD3, AC087623.2, AC069120.1, AC087518.1, TCIM, POLB, VDAC3, SLC20A2, SMIM19, ENSG00000253186, SNAI2, ENSG00000288761, AC064807.2, TGS1, TMEM68, CYP7A1, SDCBP, GGH, PDE7A,
ENSG00000272192, AC084082.1, CSPP1, COPS5, HNF4G, LOC124901966, MRPS28, ZBTB10, E2F5, AC011773.1, ENSG00000260493, RPSAP74, DECR1, TMEM64, LOC124906712, TMEM67, AC084346.1, VIRMA, VIRMA-DT, PLEKHF2, LAPTM4B, RPL30, ENSG00000288752, NIPAL2, ANKRD46,
ZNF706, ENSG00000253633, KLF10, LOC101927245, ENSG00000253669, AZIN1, ENSG00000253320, ENSG00000289653, SYBU, EIF3H, UTP23, EXT1, TNFRSF11B, MAL2, MIR548AZ, ENPP2, ZHX2, AC016405.2, ENSG00000272384, DERL1, ATAD2, NTAQ1, TMEM65, ZNF572, ENSG00000253111,
MYC, PVT1, MIR1204, MIR1205, MIR1207, MIR5194, EFR3A, AF230666.1, NDRG1, ST3GAL1, ENSG00000261220, ENSG00000289405, RPL23AP56, KHDRBS3, AC040914.1, PTK2, DENND3-AS1, SLC45A4, GSDMD, LOC100310756, ZNF623, SACK1H, IQANK1, MIR4664, PARP10,
EXOSC4, AC109322.1, ENSG00000290230, HGH1, DGAT1, CPSF1, AC233992.3, VPS28, SLC33A2, KANK1, RN7SL592P, AL137071.1, PLPP6, AK3, RCL1, RIC1, INCR1, ERMP1, GLDC, MAHAC, KDM4C, AL137017.1, PSIP1, CCDC171, MLLT3,
CDKN2A, CDKN2B-AS1, AL449423.1, C9orf72, SPINK4, ENSG00000231991, GALT, ENSG00000258728, SIT1, ENSG00000288571, AL450267.1, TOMM5, ENSG00000256966, ENSG00000232454, ENSG00000291061, ENSG00000176007, ENSG00000243085, AL354794.1, FXN, AL162390.1, ENSG00000289159, ENSG00000289163, ABHD17B, LOC101927234, C9orf40,
ENSG00000203321, PCSK5, GCNT1, PSAT1, QNG1, HNRNPK, GOLM1, AL161447.2, ISCA1, SEMA4D, LINC01508, AL158071.4, IARS1, MIRLET7A1HG, MIRLET7D, RNU6-669P, AL807757.2, AL161729.1, AL133477.2, AL133477.3, HABP4, ENSG00000228957, TMOD1, XPA, HEMGN,
AL359710.1, ERP44, INVS, PLPPR1, BAAT, RNF20, PGAP4, SLC44A1, LPAR1, ENSG00000259953, PTBP3, HSDL2, SNX30, SNX30-DT, RNF183, RGS3, PDCD2P1, TMEM268, DELEC1, RN7SKP128, FBXW2, B3GALT9, C5, GSN, DAB2IP,
PDCL, PPP6C, RN7SL30P, PBX3, AL356309.2, AL356309.1, LRSAM1, RPL12, TTC16, PTRH1, TOR2A, ST6GALNAC6, EEIG1, AL360268.2, SLC25A25, GOLGA2, SWI5, DYNC2I2, LOC124900275, NTMT1, UBE2V1P4, FNBP1, AL136141.1, ASS1, ENSG00000289933,
EXOSC2, FIBCD1, NUP214, TTF1, TSC1, GFI1B, RNU6ATAC, SEC16A, MIR4673, AGPAT2, SNHG7, ENSG00000273066, TOR4A, DPH7, ENSG00000255585, MT-ND2, MT-ND1, MT-TL1, MT-TI, MT-TQ, MT-TM, MT-ND3, MT-ND4, MT-CO3, MT-TG,
MT-TR, MT-ND4L, MT-TT, MT-TP, ENSG00000236017, ARSD, ARSL, ARSF, STS, CLCN4, PRPS2, MOSPD2, FANCB, ASB9, ACE2, ACE2-DT, LOC101928389, PDHA1, SAT1, SAT1-DT, LOC127933115, ZFX, ZFX-AS1, ENSG00000289472, PCYT1B,
MAGEB1, TAB3, DMD, BCOR, MAOA, MAOB, ENSG00000236751, ZNF674-AS1, ZNF674, ENSG00000270499, RGN, SYN1, SLC38A5, FTSJ1, HDAC6, SLC35A2, PHF8, SPIN4, AL034397.2, IGBP1, RHOG2P, RPS4X, HDAC8, ENSG00000285547, JPX,
ENSG00000274430, ENSG00000276784, RN7SL648P, DIAPH2, TCEAL1, SLC25A53, SERPINA7, RNF128, CLDN2, ALG13, LHFPL1, WDR44, RBBP8P1, IL13RA1, UBE2A, LAMP2, UTP14A, BCORL1, SLC25A14, MBNL3, PABIR3, LINC02243, RBMX, MTM1, BCAP31,
ENSG00000232725, ARHGAP4, EMD, SNORA70, IKBKG, MPP1, IL9R, ENSG00000231988, ENSG00000234620, TXLNGY
